# Myelocerebellar Disorder

Organism: Rattus norvegicus
Source: Rat Genome Database disease ontology annotations
Evidence codes: ISO sequence orthology

Genes annotated directly (2):
- Samd9l (sterile alpha motif domain containing 9 like): ISO from CTD; ISO from OMIM; ISO from ClinVar PMID:25741868
- Samd9 (sterile alpha motif domain containing 9): ISO from ClinVar

Identifier: DOID:9000617
Synonyms: Ataxia-Pancytopenia Syndrome; ATXPC
Parent terms: is a cerebellar ataxia; is a pancytopenia
